PMC7248108-42003 2020 984 MOESM3 ESM.xlsx-Up-regulated P 0 05 FC 2-EnsemblID
Homo sapiens, Enrichr library Rummagene signatures

Study: PMC7248108
Set type: gene sets mined from supplementary tables of open-access papers
Resource: https://rummagene.com/

Labelled up (17):
- ACOT1 (acyl-CoA thioesterase 1)
- ACOT2 (acyl-CoA thioesterase 2)
- CUZD1 (CUB and zona pellucida like domains 1)
- DNAJA4 (DnaJ heat shock protein family (Hsp40) member A4)
- H1-1 (H1.1 linker histone, cluster member)
- HESX1 (HESX homeobox 1)
- IRX2 (iroquois homeobox 2)
- IRX5 (iroquois homeobox 5)
- LHX5 (LIM homeobox 5)
- LRRC34 (leucine rich repeat containing 34)
- LUZP2 (leucine zipper protein 2)
- MUC19 (mucin 19, oligomeric (gene/pseudogene))
- SERPINB9 (serpin family B member 9)
- SOX21 (SRY-box transcription factor 21)
- TNFRSF19 (TNF receptor superfamily member 19)
- TRDN (triadin)
- TRPC4 (transient receptor potential cation channel subfamily C member 4)
